cytidine deaminase activity (GO:0004126)
Mus musculus, miEAA, GO Annotations indirect mature

microRNAs (8):
- mmu-miR-335-3p
- mmu-miR-149-5p
- mmu-miR-30b-5p
- mmu-miR-19b-3p
- mmu-miR-181b-5p
- mmu-miR-155-5p
- mmu-miR-692
- mmu-miR-129-5p
